Naive CD4 T cell, Pancreatic islet
Mus musculus, CellMarker 2.0

Papers: Fast, sensitive, and accurate integration of single cell data with Harmony. Nature methods 2019 (PMID 31740819)
Tissue: Pancreatic islet
Condition: normal

Marker genes (2):
- Ccr7 (C-C motif chemokine receptor 7): experiment (PMID 31740819)
- Cd4 (CD4 antigen): experiment (PMID 31740819)
